PMC4496176-oncotarget-06-8687-s003.xls-prostate Up-Regulated-00620 Pyruvate Metabolism 17
Homo sapiens, Enrichr library Rummagene signatures

Study: PMC4496176
Set type: gene sets mined from supplementary tables of open-access papers
Resource: https://rummagene.com/

Labelled up (13):
TCF4 NANOGP8 NANOGP1 MAX FOXO1 HSF2 NANOG REPIN1 MECOM XBP1 PAX1 HOXA7 RUNX1
